Bacillus stratosphericus: curated Gene Ontology annotations
Source: UniProt-GOA
Evidence codes: EXP inferred from experiment

hydroquinone:oxygen oxidoreductase activity (molecular function, GO:0052716)
- cotA (Laccase): enables, EXP PMID:33676982
